# PKCA/PRKCA

Organism: Homo sapiens
Source: PTMsigDB
Category: kinase substrate sites curated by PhosphoSitePlus

Substrates and sites (254):
- ABCB1: S661; S667; S671
- ACO1: S711; S138
- ADAM17: T735
- ADAP1 (ArfGAP with dual PH domains 1): T276; S87
- ADD1: S726; S716
- ADD2: S726; S713
- ADRA1D (adrenoceptor alpha 1D): S334; S332; S300; S323; S516; S518
- AFAP1: S277
- AHR: S12; S36
- AKT1: S473; T308
- ANXA1 (annexin A1): S28; S27
- ANXA2: S26; S12
- APLP2: T723
- APPL1: S430
- AQP1: T157; T239
- AQP2: S256
- AQP4: S180
- AR: S579
- ARHGAP35: S1236; S1221; T1226
- ARHGDIA (Rho GDP dissociation inhibitor alpha): S34; S96
- ARHGDIB: S31
- ARHGEF1 (Rho guanine nucleotide exchange factor 1): S240
- ARRB1: S163
- ARX: S174
- ATF2: S121
- ATP5F1C: S146
- BCL11B: S2
- BCL2: S70
- BDKRB2: S373
- BEST1: S358
- BNC1: S541
- C5AR1: S314; S332; S327; S338; S334; S317
- CASR: S875; T888
- CD226: S329
- CD300LF: T221
- CD36: T92
- CD3G: S148
- CD4: S440; S433
- CD44: S672
- CD5: T434; T436
- CDC42EP4: S18; S80
- CDKN1A: S146; S153
- CDKN2A: T8
- CELF1 (CUGBP Elav-like family member 1): S179; S28; T173; S302; S300; S241; S52; S178
- CFL1: S23; S24
- CFLAR (CASP8 and FADD like apoptosis regulator): S193; S193
- CFTR: S737; T682; S660; S686; S795; S641; S813
- CHAT: S440; S347; T255; S476; S346
- CLDN1: T191
- CLDN4: S194
- CLDN7: S204
- CORO1A: T412
- CORO1B: S2
- CSNK1D: T174; S181; S53; S298; T161; S191; T176
- CTNND1: S879
- CTPS1: T455; S462
- CYBA: T147
- CYP3A4: T264; S131; S100; S116; T284; T92; S139; T136; S398; S119; S420; S134; T103; S259
- CYSLTR1: S315; S313; S316
- CYTH2: S392
- DDI2: S366
- DLG1: T657
- DNM1: S778
- DOCK8: S2082; S2087; S2077
- DRD2: S229; S228
- DTNB (dystrobrevin beta): T212; T179; T69
- EGFR: T678
- EGLN2: S226; S132; S234
- EIF2S3: T66
- EIF4G1: S1185
- EIF6 (eukaryotic translation initiation factor 6): S235
- ELAVL1: S221; S158; S318
- EP300: S89
- EPB41: S312; S331
- EPHA2: S892
- ERBB2: T686
- EWSR1 (EWS RNA binding protein 1): S266
- EZR: T567
- F11R: S284
- F3: S290; S285
- FBXW7: S10; S18
- FERMT3: S484
- FFAR4: S366; T363; S373
- FLNC: S2624; S2623
- FLOT1: S315
- FMNL2: S1072
- FRAT1: S188
- FSCN1: S39
- FXYD1: S88
- GJA1: S372; S368
- GMFB: S72
- GNAZ: S16; S27
- GNMT: S10
- GPR15: S357
- GPSM2 (G protein signaling modulator 2): S408
- GRIA1: S836; S834; S849
- GRIK2: S868
- GRIN2B: S1323
- GRK2: S29
- GRK7: S36
- GSK3A: S21
- GSK3B: S9
- GSTA4: T193
- GSTP1: S185
- H2BC3: S32
- HABP4: T375; T354
- HRH1: S398; S396; T478
- ICOSLG: S285
- IGFBP1: S144; S126; S123; S194
- IKBKB (inhibitor of nuclear factor kappa B kinase subunit beta): S177; S181
- IL2RA: S268; T271
- ILK: T181; T173
- INSR: S1062; S1064
- IQGAP1: S1443
- ITGB1: S785
- ITGB2: S745; T758; T760
- ITGB4: S1356; S1364; S1360; S1494; S1424
- JAK2: S518; T174
- JPH2: S165
- KCNA5: T15
- KCNAB2: S266
- KCNC4: S21; S15
- KCNE3: S82
- KCNH2 (potassium voltage-gated channel subfamily H member 2): S890
- KCNJ1: T193; S4; S201
- KCNJ13: S201
- KCNJ4: T53
- KCNK9: T341
- KCNMA1: S1200
- KCNQ2: T217
- KIR3DL1: S415
- KIT: S746; S741
- KLHL3 (kelch like family member 3): S433
- KRAS: S181
- KRT20: S13
- L1CAM: T1172
- LCK: S42
- LCP1: S5
- LRP1: S4523; T4460; S4517; S4520
- MAPKAP1: S128
- MAPT (microtubule associated protein tau): S352; S324; S293; S258; S305
- MARCKS: S163; S159; S167; S170
- MBD4: S262; S165
- MET: S985
- MMP2: T377; S160; T378; S365; T250
- MYH9: S1916
- MYL9: S3; T10; S2
- NCF1: S320; S370; S304; S379; S315; S328; S303; S359
- NCF4: S315; T154
- NCOR1: S70
- NF1: S2808
- NHERF1: S340; S339; S162; S77
- NKX3-1: S48
- NLGN4X: T707
- NMNAT1: S136
- NOS3: T495
- NOX5: T494; S498; S490
- NOXA1: S172
- NOXO1: T341; S154
- NPHS1: T1125; T1120
- NR1H4: S154; S135
- NR1I2: T408
- NR1I3: T38
- NR2F6: S83
- NRGN: S36
- P68431: T6
- PA2G4: S360; T366
- PACSIN2: S313
- PDE3A (phosphodiesterase 3A): S293; S292; S428; S312; S438; S492; S465
- PEBP1: S153
- PFKFB3: S461
- PGR: S400
- PHB2: S39
- PIM1: S65
- PITPNC1: S274; S299
- PLAU: S158; S323
- PLCB3: S1105
- PLCG1: S1248
- PLD2: T252; S243
- PLEK: S117; S113
- PPARA: S230; S179
- PPP1R14A: T38
- PPP1R14B: T57
- PPP1R16B: S331
- PPP1R1A: T75; S67
- PPP2R5A (protein phosphatase 2 regulatory subunit B'alpha): S41
- PRKAA1: S496
- PRKCE: S316; S234; S368
- PRKD1: S412; S738; S742
- PRKD2: S706; S710; S876
- PRKD3: S731
- PRKG1 (protein kinase cGMP-dependent 1): T59
- PTGIR: S328
- PTPN1: S378
- PTPN11 (protein tyrosine phosphatase non-receptor type 11): S591; S576
- PTPN12: S435; S39
- PTPN22: S751
- PTPN6: S591
- RAB37: T172
- RAF1: S499; S43
- RALB: S198
- RALBP1: S118; S353; S509; T297
- RASSF1: S197; S203
- RELA: S536
- RET: T675
- RGS7: S434
- RIGI: T170; S8
- ROBO3: S1330
- RORA: S100; S35
- RPS6KB2: S473
- RRAD: S257; S273; S214; S290; S299
- SATB1: S185
- SCN5A: S1503
- SCN9A: I848
- SH2B1: S165; S161
- SHOC2: S297; T71
- SLC18A2: S15; S18
- SLC6A2: T258; S259
- SLC6A3: S12; S7
- SLC6A4: T603; S149; S277
- SNAP25: S187; T138
- SPN: S351
- SRF: S162; T159
- SUN1 (Sad1 and UNC84 domain containing 1): S55
- TACSTD2 (tumor associated calcium signal transducer 2): S303; S322
- TAGLN: S181
- TAGLN2: S185; T180; S11
- TBXA2R: S331; S324; S329; T337; S145; T399
- TFRC: S24
- TGFBR1: T200
- THOC5: S5; S6
- TNNI3 (troponin I3, cardiac type): S23; T143; S44; S42; S199; S24
- TNNT2: S189
- TOP1 (DNA topoisomerase I): S21
- TP53: S376; T377; S371; S378
- TP73: S388
- TRPC3 (transient receptor potential cation channel subfamily C member 3): S785
- TRPM2: S39
- TRPM4: S1152; S1145
- TRPV1: S502; S801
- TRPV5: S299; S654
- TRPV6: T742
- TTN: S12022; S11878
- TUBA1A: S165
- TUBA1C: S165; S158
- TWIST1: S144
- TXN: T100
- UGT1A3: S43
- VASP: S157
- VDR: S51
- VIM: S8; S9; S10; S5; S7
- VTN (vitronectin): S393; S397; S386; S381
- XRCC6: S77; S78
- ZFP64: S226
